Structure: pinealocyte
Species: Danio rerio
Database: Alliance of Genome Resources curated wild-type expression
Identifier: ZFA:0009284
Synonyms: pinealocytes
Parent terms: is a anatomical entity; is a endocrine cell; part of epiphysis
Aspect: zebrafish anatomy

Genes expressed here (5):
- aanat2 (aralkylamine N-acetyltransferase 2): (Larval:Protruding-mouth, RNA in situ) PMID:29945867; (Pharyngula:High-pec, RNA in situ) PMID:23201575; 2 more
- noto (notochord homeobox): (Hatching:Long-pec, RNA in situ) PMID:23201575; (Pharyngula:High-pec, RNA in situ) PMID:23201575; 6 more
- otomp (otolith matrix protein): (Pharyngula:Prim-25, RNA in situ) PMID:25173875; (Hatching:Long-pec, RNA in situ) PMID:25173875
- tph1a (tryptophan hydroxylase 1 (tryptophan 5-monooxygenase) a): (Larval:Protruding-mouth, RNA in situ) PMID:29945867
- tph2 (tryptophan hydroxylase 2 (tryptophan 5-monooxygenase)): (Larval:Protruding-mouth, RNA in situ) PMID:29945867
